Transcription factor: Sox10 (SRY (sex determining region Y)-box 10)
Species: Mus musculus
Database: TFLink, small-scale evidence

Targets (12):
- Aatk (apoptosis-associated tyrosine kinase): inferred by curator [TRRUST]; PMID 22064487, 29087512
- Dct (dopachrome tautomerase): chromatin immunoprecipitation assay, inferred by curator [GTRD, TRRUST]; PMID 14706856, 27924024, 29087512, 16857183, 15250937
- Dhh (desert hedgehog): inferred by curator [TRRUST]; PMID 29087512, 22514309
- Egr2 (early growth response 2): inferred by curator [TRRUST]; PMID 29087512, 23575864
- Hes5 (hes family bHLH transcription factor 5): inferred by curator [TRRUST]; PMID 22956844, 29087512, 17006542
- L1cam (L1 cell adhesion molecule): inferred by curator [TRRUST]; PMID 20696247, 29087512
- Mitf (melanogenesis associated transcription factor): chromatin immunoprecipitation assay, inferred by curator [GTRD, TRRUST]; PMID 10942418, 10938265, 29087512, 27924024
- Mpz (myelin protein zero): inferred by curator [TRRUST]; PMID 10931919, 10757804, 17325040, 29087512
- Olig2 (oligodendrocyte transcription factor 2): inferred by curator [TRRUST]; PMID 29087512, 17098222
- Ret (ret proto-oncogene): inferred by curator [TRRUST]; PMID 20696247, 20977903, 29087512
- Sufu (SUFU negative regulator of hedgehog signaling): inferred by curator [TRRUST]; PMID 29087512, 21098272
- Tyr (tyrosinase): chromatin immunoprecipitation assay, inferred by curator [GTRD, TRRUST]; PMID 17516925, 29087512, 27924024
